# cell cycle progression through the G1/S phase transition: abnormal

Organism: Saccharomyces cerevisiae S288C
Source: Saccharomyces Genome Database phenotype annotations

Progression of cells from G1 phase to S phase of the mitotic cell cycle.

Genes whose perturbation gives this phenotype (4):
- SRP1 (karyopherin alpha): conditional, classical genetics, elevated temperature (37°C) PMID:18984568
- SLD2 (Sld2p): reduction of function, classical genetics, DNA replication does not occur upon release from induced G1 arrest; indicates requirement for entry  PMID:24307213
- ADK1 (adenylate kinase ADK1): reduction of function, classical genetics, restrictive temperature (37°C) PMID:20659900
- RPN12 (proteasome regulatory particle lid subunit RPN12): conditional, classical genetics, elevated temperature (37°C) PMID:7621825
